Increased memory T cell proportion
Homo sapiens, Human Phenotype Ontology gene annotations

An abnormally elevated proportion of memory T cells compared to the total number of T cells in the blood.

Identifier: HP:0032184
Synonyms: Increased proportion of CD4+CD29+ cells; Increased proportion of memory T cells
Parent terms: is a Abnormal memory T cell proportion
Child terms with annotated genes: Increased memory CD4+ T cell proportion (3); Increased memory CD8+ T cell proportion (5)

Genes with this phenotype in their diseases (2):
- NCKAP1L (NCK associated protein 1 like): immunodeficiency 72 with autoinflammation (OMIM:618982, 4/5)
- NHEJ1 (non-homologous end joining factor 1): Cernunnos-XLF deficiency (OMIM:611291, 3/3)

Further genes annotated to more specific terms (6):
TCF3, ITPR3, IKZF2, IRF4, SASH3, IRF1
